# VA neuron(WBbt:0005339)

Organism: Caenorhabditis elegans
Source: WormEnrichr library Anatomic Associations WormBase 2018
Set type: genes associated with an anatomical structure

Genes (62):
- acc-4 (Acetylcholine-gated ion channel acc-4;Ligand-Gated ion Channel)
- ace-2 (Carboxylic ester hydrolase)
- acr-12 (AcetylCholine Receptor)
- acr-14 (AcetylCholine Receptor)
- acr-15 (Acetylcholine receptor subunit alpha-type acr-15)
- acr-2 (Acetylcholine receptor subunit beta-type acr-2)
- ant-1.3 (ADP/ATP translocase)
- ant-1.4 (ADP/ATP translocase)
- avr-15 (Ig-like domain-containing protein;Neurotransmitter-gated ion-channel transmembrane domain-containing protein)
- bnc-1 (Basonuclin zinc finger protein homolog)
- cfi-1 (AT-rich interactive domain-containing protein cfi-1)
- cho-1 (High-affinity choline transporter 1)
- crim-1 (Cysteine-rich motor neuron 1 protein;Cysteine-rich motor neuron 1 protein-like)
- dbl-1 (Protein dbl-1)
- del-1 (Amiloride-sensitive sodium channel subunit alpha;Degenerin del-1)
- dkf-1 (Serine/threonine-protein kinase dkf-1)
- efl-3 (Transcription factor efl-3)
- exc-7 (RRM domain-containing protein)
- F08G12.1 (Rab-like protein 6)
- flp-18 (SVPGVLRF-amide 3)
- fmi-1 (Cadherin EGF LAG seven-pass G-type receptor fmi-1)
- gpr-158 (G-protein coupled receptors family 3 profile domain-containing protein)
- inx-12 (Innexin-12)
- inx-3 (Innexin-3)
- lgc-35 (Gamma-aminobutyric acid receptor subunit beta)
- lgc-46 (putative ligand-gated ion channel 46)
- lgc-53 (Neur_chan_memb domain-containing protein)
- lin-29 (C2H2-type domain-containing protein;Zinc finger transcription factor lin-29)
- lin-52 (Protein lin-52)
- mab-21 (Protein male abnormal 21)
- mec-12 (Detyrosinated tubulin alpha-3 chain)
- mig-13 (Abnormal cell migration protein 13)
- nanp-1 (Phosphoglycolate phosphatase)
- nlg-1 (Carboxylesterase type B domain-containing protein;Neuroligin-1)
- nlp-21 (Neuropeptide-Like Protein)
- nlp-9 (Neuropeptide-Like Protein)
- nssp-84 (neuronal small secreted protein)
- pag-3 (Zinc finger protein GFI1 homolog pag-3)
- plr-1 (putative E3 ubiquitin-protein ligase plr-1)
- ptl-1 (Microtubule-associated protein)
- rig-6 (Contactin rig-6)
- riok-1 (Serine/threonine-protein kinase RIO1)
- sra-36 (G_PROTEIN_RECEP_F1_2 domain-containing protein)
- srab-4 (Serpentine Receptor, class AB (Class A-like))
- sto-4 (Stomatin-4)
- syg-1 (Ig-like domain-containing protein;Synaptogenesis protein syg-1)
- tba-1 (Tubulin alpha chain)
- tig-2 (TGF-beta family profile domain-containing protein)
- trp-1 (Transient receptor ion channel domain-containing protein;Transient-receptor-potential-like protein)
- twk-7 (TWiK family of potassium channels protein 7)
- unc-17 (Vesicular acetylcholine transporter unc-17)
- unc-3 (Transcription factor unc-3)
- unc-32 (V-type proton ATPase 116 kDa subunit a 1)
- unc-4 (Homeobox protein unc-4)
- unc-40 (Netrin receptor unc-40)
- unc-42 (Homeobox protein unc-42)
- unc-55 (Nuclear hormone receptor unc-55)
- unc-6 (Netrin unc-6)
- unc-7 (Innexin;Innexin unc-7)
- unc-77 (Sodium leak channel NALCN)
- unc-8 (Degenerin unc-8)
- unc-9 (Innexin;Innexin unc-9)
